Organism: Macaca mulatta
Source: Gene Ontology annotations
Aspect: molecular function
Evidence codes: IEA electronic annotation

Genes annotated directly (3):
- DTX3L: enables, IEA
- HUWE1: enables, IEA
- RNF168 (ring finger protein 168): enables, IEA

Further genes annotated to more specific terms (11):
- G2E3
- HLTF (helicase like transcription factor)
- MSL2 (MSL complex subunit 2)
- PCGF3 (polycomb group ring finger 3)
- PCGF5 (polycomb group ring finger 5)
- PHF7 (PHD finger protein 7)
- RNF2 (ring finger protein 2)
- RNF20 (ring finger protein 20)
- TRIM37 (tripartite motif containing 37)
- UBR2
- UHRF1 (ubiquitin like with PHD and ring finger domains 1)

GO term: histone ubiquitin ligase activity
Catalysis of the transfer of ubiquitin to a histone substrate.
Identifier: GO:0140852
Parent terms: is a ubiquitin protein ligase activity; is a histone modifying activity
Child terms with annotated genes: histone H2A ubiquitin ligase activity (6); histone H2B ubiquitin ligase activity (2); histone H3 ubiquitin ligase activity (4); histone H4 ubiquitin ligase activity (1)
